Pteropus rufus: curated Gene Ontology annotations
Source: UniProt-GOA
Evidence codes: ISS sequence or structural similarity

mitochondrial inner membrane (cellular component, GO:0005743)
- MT-CYB (Cytochrome b): located in, ISS
